Gene list: UCN-01
Species: Homo sapiens
Database: Harmonizome dataset DGIdb Drug Targets 2026
Link: https://dgidb.org/results?searchType=drug&searchTerms=UCN-01
Set type: drug
Association: protein-drug associations by data aggregation and curation
Measurement: association by data aggregation

Genes (16):
PRKCI, PRKCH, PRKCZ, PRKD1, PRKCB, CHEK1, PRKCQ, PRKCE, PDPK1, PRKCG, PRKCA, CDK6, PRKD3, PRKCD, CDK4, CDK2
